Organism: Homo sapiens
Source: PTMsigDB
Category: kinase substrate sites curated by PhosphoSitePlus

Substrates and sites (2):
- CDC42BPA (CDC42 binding protein kinase alpha): T403; S1003; T240; S234
- MYL9 (myosin light chain 9): S20

Kinase: MRCKA/CDC42BPA
